Curated Gene Ontology annotations of one organism
Evidence codes: EXP inferred from experiment; ISS sequence or structural similarity

8-amino-7-oxononanoate synthase activity (molecular function, GO:0008710)
- Teth39_0287 (8-amino-7-oxononanoate synthase): enables, ISS

beta-galactosidase activity (molecular function, GO:0004565)
- lacZ (Beta-galactosidase): enables, ISS

glycerol kinase activity (molecular function, GO:0004370)
- glpK (Glycerol kinase): enables, ISS

glycine C-acetyltransferase activity (molecular function, GO:0008890)
- Teth39_0287: enables, ISS

pullulanase activity (molecular function, GO:0051060)
- apu (Amylopullulanase): enables, EXP PMID:8344920

pyridoxal phosphate binding (molecular function, GO:0030170)
- Teth39_0287: enables, ISS

biotin biosynthetic process (biological process, GO:0009102)
- Teth39_0287: involved in, ISS

glycerol metabolic process (biological process, GO:0006071)
- glpK: involved in, ISS

Organism: Thermoanaerobacter pseudethanolicus ATCC 33223
